Organism: Homo sapiens
Source: Human Phenotype Ontology gene annotations

Genes with this phenotype in their diseases (2):
- MEFV (MEFV innate immunity regulator, pyrin): Sweet syndrome (OMIM:608068, 3/3)
- PSTPIP1 (proline-serine-threonine phosphatase interacting protein 1): pyogenic arthritis-pyoderma gangrenosum-acne syndrome (OMIM:604416, 7/10)

Phenotype: Cystic acne
A severe type of acne characterized by the formation of cysts enclosing a mixture of keratin and sebum.
Identifier: HP:0033188
Parent terms: is a Acne
